# Ehrlichiosis

Organism: Homo sapiens
Source: Enrichr library Rare Diseases AutoRIF Gene Lists
Set type: genes associated with a disease
Resource: https://amp.pharm.mssm.edu/geneshot/

Genes (232):
ACTB ADA ADAM17 ADAMTS13 AMT ANK1 ANXA2 APCS APOE APP ARC ATG14 ATG5 ATXN1 BAD BAMBI BAX BCHE BCL2 BCL2A1 BCR BECN1 BIRC3 BSG C3
C6 CAPS CASP1 CASP3 CASP8 CCL2 CCL20 CCL3 CCL4 CCL5 CCL7 CCR1 CCR2 CD14 CD19 CD1D CD34 CD4 CD40 CD44 CD5 CD63 CD68 CD69 CEACAM1
CFLAR CGA CHAD CHIA CIC CLPB CNP CPM CRP CSF3R CUX1 CXCL1 CXCL12 CXCL13 CXCL2 CXCL9 CXCR1 CXCR2 CXCR4 CXCR6 CYBA CYBB CYP3A4 DERA DROSHA
ECHS1 ETF1 F5 FAS FGG GABRE GADD45B GAL GALE GDA GPI HDAC1 HDAC2 HGF HP ICAM1 IER3 IFNAR1 IFNG IL10 IL13 IL15 IL17C IL18 IL1B
IL1R2 IL21 IL21R IL2RG IL4 IMMT INHA IRF1 IRS4 ITCH JAK1 JAK2 KARS1 KIT KY LAMP2 LARS1 LDLR LEP LIPA MAG MAK MAL MALL MAP1B
MAP1S MAP2 MAP2K3 MAPDA MAPK1 MARCO MARS1 MBP MIA MIP MKI67 MSL3 MSN MVP MYC MYD88 NFATC1 NFKB1 NFKBIA NLRC4 NLRP1 NLRP12 NLRP3 NOD1 NOD2
NOS2 NOTCH1 NOTO NPC1 NPC2 NUP37 OMP OSCAR PALM PARP1 PARVA PCGF5 PCNA PDCD1LG2 PI3 PIK3C3 PIM2 PLEC POLE POLI POLL POMC POR PRC1 PRKCD
PTGS2 PYCARD RAB10 RAB11A RAB14 RAB22A RAB35 RAB4A RAB5A RAB5C RAC1 RAC2 RAG1 RAG2 REL REN REV1 RIPK2 RPA4 SAG SARS1 SATB1 SDC1 SLA SNAP23
SOD2 STAR STARD3 STARD5 STAT1 STS STX16 SYK TANK TBP TDH TERT TF TG TGFB1 TICAM1 TLR2 TLR4 TLR9 TNF TNFAIP3 TNFRSF9 TNFSF10 TNFSF13B TXNL1
UCK2 UNG VAMP2 VAMP4 WASL WNT5A XIAP
